synaptic cleft
Macaca mulatta, Gene Ontology annotations

The narrow gap that separates the presynaptic and postsynaptic membranes, into which neurotransmitter is released.

Identifier: GO:0043083
Parent terms: is a cellular anatomical structure; part of extracellular region
Aspect: cellular component
Evidence codes: IBA biological aspect of ancestor; IEA electronic annotation

Genes annotated directly (8):
- C1QL4 (complement C1q like 4): is active in, IBA
- CDH8 (cadherin 8): is active in, IBA | located in, IEA
- CBLN3 (cerebellin 3 precursor): is active in, IEA; IBA
- ADGRB3 (adhesion G protein-coupled receptor B3): is active in, IBA
- C1QL1 (complement C1q like 1): is active in, IBA | located in, IEA
- EGFLAM (EGF like, fibronectin type III and laminin G domains): located in, IEA
- C1QTNF3 (C1q and TNF related 3): is active in, IBA
- PRSS12 (serine protease 12): is active in, IBA | located in, IEA

Genes annotated directly: is active in, IEA (7):
APOE, LAMA4, LGI1, LAMA2, LRIT1, NXPH1, LAMB2

Genes annotated directly: is active in, IBA; IEA (5):
CBLN1, C1QL2, CBLN4, CBLN2, C1QL3
